Organism: Homo sapiens
Source: Enrichr library DisGeNET
Set type: genes associated with a disease
Resource: https://www.disgenet.org

Genes (28):
DEFB4B, DEFB4A, ELK4, NR4A3, IL17A, ERVK-8, ERVK-24, ERVK-21, IGFALS, B2M, IL17D, IL12RB1, ERVK-25, SOD1, SCLT1, ERVK-6, LTF, ERVK-7, APCS, IL22, ERVK-19, ERVK-10, PTPRH, PSAP, ERVK-18,
SH2D1A, ERVK-9, CBS

Gene set: Oral candidiasis
